Mxi1 (MAX interactor 1, dimerization protein) (part 4 of 4)
Mus musculus, UniBind robust binding sites

Method: ChIP-seq peaks with a well-placed motif match, within 1000 bases of a transcription start site; from most of the collection's experiments

Genes with a site, most supported first, continued:
Rftn1, Plcl2, Chaf1a, Hdgfl2, Sema6b, Ranbp3, Nrtn, Rfx2, Gtf2f1, ENSMUSG00000109739, Khsrp, Dennd1c, Tnfsf9, Gm11110, 4930405O22Rik, Fer, A930002H24Rik, Gm17133, Tmem232, Twsg1, Ddx11, ENSMUSG00000117069, ENSMUSG00000097282, ENSMUSG00000117315, Lpin2,
Emilin2, Ndc80, Mettl4-ps1, Spdya, Galnt14, Ehd3, Memo1, Dpy30, Slc30a6, Birc6, Ltbp1, Cebpzos, Cdc42ep3, Gm17315, Rmdn2, Sos1, Map4k3, ENSMUSG00000054957, Eml4, ENSMUSG00000117393, Dync2li1, Gm49969, Prepl, Camkmt, Six2,
Prkce, Rhoq, Ttc7, 4833418N02Rik, ENSMUSG00000117361, Msh6, Fbxo11, Gm6225, Bambi, Map3k8, 4833419F23Rik, Gm50096, Kif5b, ENSMUSG00000117519, Mpp7, Wac, ENSMUSG00000117505, Abhd3, 4930563E18Rik, Mib1, Gprasp3, Ttc39c, Gm50063, B4galt6, Trappc8,
Rnf125, Rnf138, Galnt1, Slc39a6, Elp2, Tpgs2, AW554918, Ammecr1l, Camk4, ENSMUSG00000097710, Stard4, Gm10548, Nme5, Reep2, Snora74a, Matr3, Ube2d2a, ENSMUSG00000100320, Gm41693, ENSMUSG00000118358, Pura, Pfdn1, Hbegf, Tmco6, Ndufa2,
Ik, Taf7, Arap3, Dele1, 1700086O06Rik, Ndfip1, Arhgap26, Gm15334, Yipf5, Dcp2, Ythdc2, Ticam2, Tmed7, Eif1a, Ap3s1, Atg12, ENSMUSG00000086600, Hsd17b4, Snx2, Cep120, Csnk1g3, Redrum, Gramd2b, Phax, Aldh7a1,
Isoc1, Ndst1, Camk2a, Pde6a, Ablim3, Sh3tc2, Nedd4l, ENSMUSG00000114210, Sec11c, Mppe1, Tubb6, Spire1, Ldlrad4, Gm4402, Cxxc1, Mbd1, Acaa2, ENSMUSG00000088689, Gm23119, Lipg, Rpl17, Snord58b, Pias2, A330094K24Rik, F830208F22Rik,
ENSMUSG00000087838, Slc14a1, Pard6g, Adnp2, Sall3, Gm27239, Zfp236, Gm10524, 4930445N18Rik, Gm30889, Socs6, Gm45871, Ppp6r3, Lrp5, Gm36608, ENSMUSG00000082848, Unc93b1, Rhod, A930001C03Rik, Peli3, Cd248, LOC132660285, Sf3b2, Gm50203, 4930481A15Rik,
Fosl1, Ccdc85b, Efemp2, Mus81, ENSMUSG00000117966, Snx32, Gm31166, Kat5, Rela, Dpf2, Gm42067, Capn1, Snx15, Ppp2r5b, Dnajc4, Fermt3, Otub1, Cox8a, Rcor2, Plaat3, Gm25855, Gm25894, ENSMUSG00000108414, Nxf1, Bscl2,
Gng3, Mta2, ENSMUSG00000114220, Eef1g, Incenp, ENSMUSG00000118100, Gm50324, Gm50343, Gm50345, Fads3, Lrrc10b, Vps37c, Cd5, Slc15a3, ENSMUSG00000118027, Ms4a1, ENSMUSG00000086213, Tle4, Gnaq, Vps13a, ENSMUSG00000046388, Gm50277, Gcnt1, Ostf1, Nmrk1,
ENSMUSG00000118047, Tjp2, Fxn, Pip5k1bos, Pip5k1b, ENSMUSG00000117979, Plpp6, Spata6l, Cdc37l1, Gm9895, Jak2, Plgrkt, Cd274, Pdcd1lg2, A930007I19Rik, Ranbp6, Uhrf2, Sgms1os1, Rnls, Stambpl1, Fas, Pank1, Kif20b, Gm47735, ENSMUSG00000114235,
Hectd2, Cpeb3, Hhex, Gm38345, Cep55, ENSMUSG00000069554, Slc35g1, Hells, Pdlim1, Ccnj, Zfp518a, Mir8092, Pik3ap1, Frat1, Zdhhc16, Exosc1, Gm23113, Ubtd1, Hoga1, Pi4k2a, Marveld1, Gm6937, Golga7b, Dnmbp, Chuk,
Cwf19l1, Ndufb8, Sfxn3, Kazald1, ENSMUSG00000100417, Npm3, Gm15491, Gm50196, Elovl3, Psd, Cuedc2, Slc68a1, Actr1a, Sufu, Cyp17a1, As3mt, Sh3pxd2a, Cfap58, ENSMUSG00000118369, Smndc1, ENSMUSG00000117768, Gm16299, Adra2a, Zdhhc6, Vti1a,
Casp7, Ccdc186, 4930449E18Rik, Gm50270, Eno4, Shtn1, Slc18a2, Gm29261, ENSMUSG00000053117, ENSMUSG00000043623, Fam204a, Eif3a, Dennd10, Sfxn4, Cdnf, Msantd7, Hspa14, Frmd4a, Prpf18, ENSMUSG00000086430, Dhtkd1, Upf2, Proser2, Gm38386, Gata3,
Atp5f1c, Kin, Gm37851, Rbm17, Vim, St8sia6, Nebl, Etl4, Apbb1ip, Abi1, Psd4, Noxa1, Tubb4b, Fut7, Abca2, Traf2, Ajm1, Tmem141, Bmyc, Camsap1, Nacc2, ENSMUSG00000087595, Gpsm1, Gbgt1, Ak8,
Spaca9, Barhl1, Ntng2, 6530402F18Rik, ENSMUSG00000089597, Rapgef1, Slc27a4, Cercam, Sptan1, Zdhhc12, Ier5l, Tor1b, Fnbp1, Gpr107, D330023K18Rik, Ncs1, Mir6998, ENSMUSG00000050592, ENSMUSG00000094382, Uck1, Dnm1, Eeig1, Ak1, Cdk9, Mir2861,
Mir3960, Sh2d3c, Stxbp1, Slc2a8, Ralgps1, Hspa5, Morn5, Ndufa8, Rc3h2, Zbtb26, Zbtb6, Dennd1a, ENSMUSG00000108210, Psmb7, Ppp6c, Arhgap15, Zeb2os, ENSMUSG00000098367, ENSMUSG00000099117, Orc4, Mbd5, Fmnl2, Cytip, ENSMUSG00000091922, Marchf7,
Ly75, Rbms1, Psmd14, Fastkd1, Ppig, Phospho2, Cfap210, Tlk1, Dlx1, Dlx1as, Sp3os, Chn1, Atp5mc3, Nfe2l2, E030042O20Rik, Ift70b, Prkra, Fkbp7, Ccdc141, ENSMUSG00000084101, Itga4, Nup35, Itgav, Fam171b, Zswim2,
Ube2l6, Kbtbd4, Ndufs3, Psmc3, Gm13778, Nr1h3, Arfgap2, Cstpp1, ENSMUSG00000075036, ENSMUSG00000087018, Mir1955, Cry2, Tspan18, Api5, Traf6, Prr5l, Cat, Lmo2, Fbxo3, 4931422A03Rik, Cd59a, Platr14, Rcn1, Lin7c, Arhgap11a,
Cdin1, Gm13977, ENSMUSG00000099470, Spred1, Fam98b, Fsip1, Srp14, Bub1b, Plcb2, Inafm2, Disp2, Bahd1, Ccdc32, Knl1, Gchfr, Dll4, Ndufaf1, Rtf1, Ltk, Mga, Stard9, Epb42, Mapda, Ppip5k1, Mfap1b,
Ctdspl2, Mageb3, ENSMUSG00000081219, Gatm, Coxfa4l3, Slc30a4, Myef2, Ctxn2, ENSMUSG00000086416, Atp8b4, Usp50, Ap4e1, Blvra, Stard7, ENSMUSG00000103957, Anapc1, Tmem87b, Polr1b, Ckap2l, Gm14023, Sirpa, Idh3b, Cpxm1, Lzts3, Atrn,
ENSMUSG00000085566, Adissp, ENSMUSG00000087405, Cenpb, Mavs, Erv3, Gpcpd1, Shld1, Mkks, Slx4ip, Gm56450, Tasp1, Snrpb2, Dstn, Snx5, Mgme1, Polr3f, Dzank1, Naa20, Kiz, Gzf1, Cst3, Zfp1005, Cst7, Abhd12,
Nanp, Scrt2, Srxn1, Rbck1, Sox12, Id1, Bcl2l1, Ttll9, ENSMUSG00000089898, Kif3b, Asxl1, 2500004C02Rik, Efcab8, Cdk5rap1, Snta1, Necab3, ENSMUSG00000085483, Trpc4ap, Mmp24, Cep250, Ergic3, 6430550D23Rik, Epb41l1, Dlgap4, 4930405A21Rik,
Tgif2, 5730471H19Rik, ENSMUSG00000074629, Ndrg3, Src, Tti1, Rprd1b, Tgm2, Bpi, Ppp1r16b, Plcg1, Zhx3, Lpin3, Chd6, Gm45447, ENSMUSG00000087129, Sys1, Gm14302, Gm20458, Dbndd2, Zswim1, Ncoa5, Elmo2, Gm11465, Zmynd8,
ENSMUSG00000093063, Prex1, Znfx1, Gm23201, ENSMUSG00000077698, Kcnb1, 1110018N20Rik, B4galt5, Gm14235, ENSMUSG00000087648, Nfatc2, Zfp64, Mims2, Gm20490, Gnasas1, ENSMUSG00000098342, ENSMUSG00000098535, ENSMUSG00000078872, Hrh3, Adrm1, Lama5, Slco4a1, Dido1, Gid8, Ythdf1,
Zbtb46, Zc2hc1a, Il7, Hey1, Mrps28, Tpd52, Zbtb10, Fabp5, Impa1, Ca2, Ythdf3, Pde7a, ENSMUSG00000048106, Hps3, Naaladl2, Tnik, Eif5a2, 1700112D23Rik, Actrt3, Mynn, Sec62, Prkci, Skil, Zmat3, Zfp639,
Mfn1, Gnb4, Ccdc39, Mccc1, Mccc1os, Acad9, Anxa5, 1810062G17Rik, Mir7009, Bltp1, Afg2a, Nudt6, Spry1, Gm42922, Ankrd50, Intu, Slc7a11, Mgarp, Ndufc1, Rab33b, Gm38160, Gm37170, Cog6, Supt20, 1700007F19Rik,
ENSMUSG00000104586, Selenot, Erich6, ENSMUSG00000036381, Gm37488, P2ry1, Miso1, Gm17952, Shox2, Lxn, Ift80, Smc4, Trim59, Ppm1l, Golim4, Rapgef2, 6430573P05Rik, Fnip2, 4930589L23Rik, Etfdh, 4930579G24Rik, Tmem144, Plrg1, Glt28d2, Gm37240,
ENSMUSG00000106508, Lrba, Dclk2, Etv3, Mef2d, Smg5, Mir7011, Sema4a, Lmna, Gm37584, ENSMUSG00000093390, Syt11, Ash1l, Dap3, Rusc1, Hcn3, Muc1, Efna1, ENSMUSG00000086389, Efna3, Zbtb7b, Pmvk, Atp8b2, Gm24046, ENSMUSG00000105082,
Crtc2, Dennd4b, Gatad2b, ENSMUSG00000105350, Ints3, Mrpl9, Oaz3, Tuft1, ENSMUSG00000085250, Gm15264, Pogz, Psmb4, Selenbp1, Pi4kb, Psmd4, Pip5k1a, Gabpb2, Gm16740, Cers2, ENSMUSG00000093424, Ctss, Rprd2, Prpf3, Gm26594, Ciart,
Ca14, Anp32e, ENSMUSG00000097204, Sv2a, Bola1, ENSMUSG00000094812, Txnip, Lix1l, Pex11b, Gm42957, Bcl9, Gm5544, Gm42819, Phgdh, Ttf2, Gm42941, Slc22a15, Tspan2, Tspan2os, Dennd2c, Bcas2, Hipk1, Magi3, Lrig2, Gm43581,
Capza1, Gm43329, ENSMUSG00000104835, ENSMUSG00000000562, Gm53046, ENSMUSG00000074344, Rbm15, Csf1, Gstm5, 4933431E20Rik, Gstm1, Cyb561d1, Atxn7l2, Cfap276, Elapor1, Taf13, Stxbp3, ENSMUSG00000105371, Rnpc3, S1pr1, Gm9889, Lrrc39, Slc72a1, Cnn3, F3,
Gm43823, Dnttip2, Gm4610, Arln, 4933405D12Rik, Usp53, Camk2d, Larp7, Zgrf1, Tifa, Ap1ar, Gm43653, Ostc, Rpl34, Gm42997, Lef1, Lef1os1, Ints12, Gstcd, Ube2d3, 4930539J05Rik, Ppp3ca, Ddit4l, Gm19708, 1110002E22Rik,
Tspan5, Pdlim5, Gbp3, Gbp2, Kyat3, 9530052C20Rik, Selenof, Hs2st1, 2410004B18Rik, Syde2, Dnai3, Mcoln2, ENSMUSG00000103349, ENSMUSG00000105698, Usp33, Pigk, 5730460C07Rik, Acadm, Lrriq3, Fpgt, Ptger3, Ankrd13c, Rps20, Gm24016, Plag1,
Chchd7, Chd7, Asph, ENSMUSG00000092724, Cfap418, ENSMUSG00000106355, Plekhf2, Trp53inp1, Virma, Cibar1, Pip4p2, Ripk2, Parail, Rmdn1, Nkain3, Mms22l, Rragd, Ube2j1, 4933421O10Rik, Pm20d2, Pnrc1, Cfap206, Mob3b, Aco1, Aptx,
Spink4, Nfx1, Gm25637, Ube2r2, Fam219a, Dnai1, Dctn3, Arid3c, Il11ra1, Dnajb5, Unc13b, Atp8b5, Rusc2, Arhgef39, ENSMUSG00000087142, Gba2, Rgp1, Reck, Glipr2, Gne, Melk, Xpa, Anp32b, Tbc1d2, Galnt12,
Col15a1, Tgfbr1, Tmeff1, Pgap4, Mexis, Fktn, Rad23b, Klf4, Epb41l4b, Ecpas, Shoc1, Gm12596, Susd1, Ptbp3, ENSMUSG00000046145, Slc31a2, Tnfsf8, Trim32, Tle1, C630043F03Rik, Haus6, Acer2, Mllt3, Gm49890, Mtap,
Cdkn2a, Cdkn2b, Tusc1, ENSMUSG00000085710, Nfia, Tm2d1, ENSMUSG00000088548, Dock7, Atg4c, Itgb3bp, Jak1, Oma1, Prkaa2, Pcsk9, Pars2, Glis1, ENSMUSG00000092723, Echdc2, Txndc12, Btf3l4, Ttc39a, Ttc39aos1, Spata6, Foxd2, Foxd2os,
Tal1, Rad54l, Lurap1, ENSMUSG00000028700, Tmem69, Ccdc163, Mmachc, Tesk2, Mutyh, Toe1, Zswim5, Urod, Hectd3, Dynlt4, Btbd19, Hyi, Tmem125, Gm12863, Gm12862, Zfp691, Ermap, Svbp, Ccdc30, Rimkla, Hivep3,
Foxo6, Scmh1, Nfyc, Zfp69, Rlf, Cap1, Hpcal4, Pabpc4, ENSMUSG00000087307, Ndufs5, Gm12915, Mtf1, Mnmip1, Adprs, Ago4, 5730409E04Rik, Zmym1, Zmym6, Phc2, Ak2, Rbbp4, Zbtb8os, Khdrbs1, Ptpru, ENSMUSG00000070717,
Rab42, Snora44, ENSMUSG00000064949, Snora16a, Snhg12, ENSMUSG00000105911, Atp5if1, Gm12999, Themis2, ENSMUSG00000081647, Ahdc1, Map3k6, Wdtc1, Nr0b2, Zdhhc18, Pigv, Hmgn2, Man1c1, Rsrp1, Srsf10, Cnr2, Gale, ENSMUSG00000059291, E2f2, ENSMUSG00000066178,
Luzp1, Gm23834, Usp48, Rap1gap, Alpl, Ece1, ENSMUSG00000078519, Ddost, Cda, Tmco4, Aldh4a1, Crocc, Szrd1, Casp9, Fhad1, Tmem51, Tmem51os1, Kazn, Tnfrsf1b, Tnfrsf8, Zfp933, Miip, Fv1, Ubiad1, Gm23303,
Mtor, Exosc10, Srm, Tardbp, Park7, Klhl21, Zbtb48, Espn, Hes2, Hes3, Nphp4, BC039966, Dffb, Cep104, Smim1, Trp73, Wrap73, Gm20421, Ski, Cfap74, Tmem240, 1500002C15Rik, Vwa1, C1qtnf12, Plekhn1,
Samd11, ENSMUSG00000111895, Krit1, Ankib1, Cdk14, Cldn12, Sri, Gm15730, Adam22, Dbf4, Abcb1b, Gm5106, Crot, ENSMUSG00000099209, Gm37153, Tmem243, Dmtf1, Gm29254, Fam185a, Ccdc146, Armc10, Fbxl13, Napepld, 5031425E22Rik, Srpk2,
Chpf2, Smarcd3, ENSMUSG00000089475, Gm22656, ENSMUSG00000085099, Cenpa, Khk, Preb, Gm9924, Nrbp1, Gm9970, Krtcap3, Gm43659, Zfp512, Gm43809, Mrpl33, Ppp1cb, Gm43312, Yes1, ENSMUSG00000107277, Gm43852, Ctbp1, Tmem129, Tacc3, Gm42965,
Letm1, Poln, Haus3, Sh3bp2, Htt, Rgs12, Sh3tc1, Afap1, Mrfap1, Wfs1, Tmem128, Gm43020, Gm42555, ENSMUSG00000029089, Pi4k2b, Zcchc4, Anapc4, Rbpj, Rell1, C030018K13Rik, Gm43837, Klf3, ENSMUSG00000097640, ENSMUSG00000106205, Tlr1,
Pds5a, Rhoh, Gm43343, Atp8a1, Gm5108, Gnpda2, Fryl, Ociad2, Sgcb, Gm43799, Fip1l1, Pdgfra, Clock, Gm7467, Cracd, ENSMUSG00000103529, Cenpc1, ENSMUSG00000106282, Utp3, Adamts3, Gm9958, Rassf6, Btc, Thap6, Rchy1,
Cdkl2, Naaa, Mir6415, Cnot6l, Fras1, Gm43147, Gm33370, Gm33100, Gm9484, Gm42759, ENSMUSG00000045238, Cfap299, Gm17092, 5430416N02Rik, ENSMUSG00000098711, ENSMUSG00000098793, Gm42690, Hpse, Mrps18c, Helq, Gm43511, Wdfy3, ENSMUSG00000106492, Aff1, Hsd17b11,
Zfp951, Gm43302, Gbp6, ENSMUSG00000099061, Gm29464, Cdc7, Brdt, Gm43592, Rpl5, Mtf2, Atp5me, ENSMUSG00000118523, Pcgf3, Zfp1007, Pole, Pxmp2, Fbrsl1, Ulk1, Ttc28, Gm42797, Git2, 4930519G04Rik, 2210016L21Rik, Unc119b, Sirt4,
Gm13842, Pebp1, Vsig10, ENSMUSG00000072688, Ksr2, Med13l, Slc8b1, Rasal1, Dtx1, Rpl6, Gm26205, Hectd4, Trafd1, Gm42020, Tmem116, Aldh2, Gm42879, Sh2b3, Cux2, Ppp1cc, Rnf34, Gm44574, Orai1, ENSMUSG00000106555, Gm38102,
AI480526, Gm15751, Gm49027, Ccdc62, Vps37b, ENSMUSG00000106261, Gm43661, Cdk2ap1, Scarb1, Stx2, Sfswap, ENSMUSG00000104873, Mmp17, Sumf2, Gusb, Sbds, Rfc2, Gm50473, 9030607J07Rik, Fzd9, Styxl1, Mdh2, Ssc4d, Dtx2, Rasa4,
Sh2b2, 4933404O12Rik, Ap1s1, Srrt, Gm43012, Actl6b, Tfr2, Mospd3, ENSMUSG00000029720, Fbxo24, Lrch4, Nyap1, Ppp1r35, Zscan21, Lamtor4, Trappc14, 6330418K02Rik, Zfp68, Gm42815, Pdgfa, 6330403L08Rik, Cox19, Gpr146, Gm42424, Lfng,
Gm43703, Iqce, Card11, Tnrc18, Usp42, Trrap, Smurf1, Gm43563, Arpc1a, Arpc1b, Pdap1, Bud31, Ptcd1, Cpsf4, Rnf6, ENSMUSG00000104845, Rpl21, Mtif3, Lnx2, Polr1d, Flt3, Gm26597, Slc46a3, ENSMUSG00000106899, ENSMUSG00000087647,
Katnal1, Gm15409, ENSMUSG00000108207, Gm15411, Gm43150, B3glct, Gm52977, Pds5b, ENSMUSG00000097321, Casd1, Pon2, Slc25a13, Asns, C1galt1, A430035B10Rik, Phf14, Smim30, 1110019D14Rik, Mdfic, Met, Ing3, Gm20756, ENSMUSG00000043340, Gm42547, Kcp,
ENSMUSG00000097137, Irf5, Tnpo3, Smo, Strip2, Ube2h, 1700095J07Rik, ENSMUSG00000087846, Zc3hc1, Tmem209, Ssmem1, ENSMUSG00000086542, Mkln1, Mkln1os, Podxl, Gm13848, Gm43154, Agbl3, Wdr91, Slc23a4, Mtpn, Creb3l2, Trim24, Ubn2, Parp12,
4930599N23Rik, 8030453O22Rik, Ssbp1, Ephb6, Ezh2, Gm25283, Zfp212, Zfp783, Zfp956, Zfp746, Krabd3, Gm16630, Zfp862-ps, Repin1, Gm44965, Zfp775, AI854703, Gimap4, Tmem176b, Igf2bp3, Mir148a, Gm32479, Snx10, Hoxa1, Hotairm1,
ENSMUSG00000098537, Tax1bp1, Gm43966, Creb5, 9130019P16Rik, Wipf3, Fkbp14, Mturn, Gm28402, Nod1, Lsm5, Vmn1r4, Herc3, Snca, 2610300M13Rik, Mad2l1, Gadd45a, E230016M11Rik, Igkv11-125, Krcc1, Mir8112, Rnf103, Chmp3, ENSMUSG00000107406, Atoh8,
Usp39, Ggcx, Mat2a, Particl, Retsat, Elmod3, Pcgf1, ENSMUSG00000079511, Ccdc142, Wbp1, Gm44287, Bola3, B230319C09Rik, Tex261, Zfp638, Spr, Rab11fip5, Tprkb, Nat8f1, Add2, Tgfa, Gm44292, Mxd1, Snrnp27, Aak1,
2610306M01Rik, Prokr1, Hmces, Gm26636, Rpn1, Mgll, ENSMUSG00000097730, Gm44005, Abtb1, Gm15612, Gm45217, Mrps25, Tmf1, Uba3, Foxp1, Gm20705, ENSMUSG00000088699, Gm44045, Crbn, Setmar, Srgap3, Gm44081, Mtmr14, Rpusd3, Jagn1,
Creld1, Brk1, Gm43912, Mkrn2, Tmem40, Rpl32, Snora7a, Plxnd1, Zfand4, Gm44103, Zfp422, Rassf4, Zfp239, Csgalnact2, Zfp9, Cacna1c, Dcp1b, Ninj2, Ccdc77, Gm44124, Atp6v1e1, Bid, Usp18, 1700063H04Rik, Aicda,
Apobec1, Gdf3, Slc2a3, Foxj2, Gm26826, Pex5, Lpcat3, Ptpn6, Gm20531, Grcc10, Rnu7, Eno2, P3h3, Ptms, Mrpl51, Ncapd2, Tapbpl, 4930417O13Rik, Ltbr, Cd9, ENSMUSG00000101162, Ndufa9, Fkbp4, Gm10069, ENSMUSG00000107946,
Gm44067, ENSMUSG00000098359, 2310001H17Rik, Clec2m, Etv6, Gm43982, ENSMUSG00000107728, Dusp16, Gpr19, 2810454H06Rik, Cdkn1b, Apold1, Gprc5a, Hebp1, H2aj, ENSMUSG00000105415, Dera, Cmas, Bcat1, Irag2, Kras, Gm15706, Fgfr1op2, Ints13, Ppfibp1,
Oscar, Tfpt, Prpf31, Cnot3, ENSMUSG00000085039, Tsen34, Mboat7, Syt5, Kmt5c, Gm24537, Zfp784, Zfp667, Zfp78, Zfp954, Gm44697, Zfp773, Zfp606, Zscan18, ENSMUSG00000109594, Zfp329, Zfp446, Zbtb45, Chmp2a, Mzf1, Napa,
Inafm1, Prkd2, Hif3a, Psg16, Mill2, Ccdc61, Nanos2, ENSMUSG00000086533, Dmwd, Mir3100, Six5, Gipr, Gm44698, ENSMUSG00000108854, Clasrp, Tomm40, Lncob1, Nectin2, Gm16174, Pvr, ENSMUSG00000090075, Zfp235, Plaur, Irgq, Gm53033,
Rps19, Arhgef1, 4732471J01Rik, Lipe, B3gnt8, B9d2, Ccdc97, ENSMUSG00000084974, Sptbn4, Blvrb, Sertad3, Map3k10, Zfp60, Zfp607a, Zfp850, Rps16, ENSMUSG00000077711, Zfp36, Gm44710, Mrps12, Sars2, Sirt2, Nfkbib, Actn4, ENSMUSG00000109017,
Ryr1, Rasgrp4, Ppp1r14a, Gm44632, Zfp27, Mir7668, Zfp383, Zfp74, ENSMUSG00000063623, Zfp14, Zfp146, Gm5113, Cox7a1, Capns1, Tbcb, Polr2i, Proser3, Zbtb32, ENSMUSG00000097750, Fxyd5, Gramd1a, Gm10640, Uba2, Kctd15, Gm12781,
Nudt19, Dpy19l3, Plekhf1, Zfp939, ENSMUSG00000046372, Gm44573, 2610021A01Rik, Zfp788, Cd33, Klk8, 2310002F09Rik, Gm26247, Josd2, Pold1, Nr1h2, Vrk3, Zfp473, Akt1s1, Tbc1d17, Mir707, ENSMUSG00000109111, Bcl2l12, Nosip, Prrg2, Rcn3,
Gm45669, Rps11, Rpl13a, Dkkl1, Cd37, Kcna7, ENSMUSG00000076036, Ftl1, ENSMUSG00000110350, Dhdh, Nucb1, Plekha4, Ppp1r15a, Bcat2, ENSMUSG00000003271, ENSMUSG00000109602, Lmtk3, Tmem143, Syngr4, Gm45674, E2f8, Gm2788, Gm45282, Nav2, Svip,
Cyfip1, Rps12l1, Nipa1, Gm27252, Fan1, Asb7, Lins1, Lysmd4, 1700112J16Rik, Igf1r, Fam169b, ENSMUSG00000086628, Gm44645, Gm44738, Klhl25, Det1, ENSMUSG00000108791, Isg20, Abhd2, ENSMUSG00000108387, Polg, ENSMUSG00000108599, Anpep, Gm44951, Gm44851,
Gm15880, Iqgap1, Nmb, Pde8a, Ap3b2, 2900076A07Rik, Mex3b, ENSMUSG00000109383, Tlnrd1, Fzd4, Picalm, 2310010J17Rik, Crebzf, Ccdc90b, Rab30, ENSMUSG00000074024, Ddias, Prcp, Rsf1, Aamdc, Pak1, Tsku, Lrrc32, Emsy, Wnt11,
Map6, Gm26705, Rps3, Snord15a, Kcne3, Ppme1, C2cd3, Ucp2, Coa4, Fam168a, Arhgef17, P2ry2, Anapc15, Art5, Rrm1, Trim68, Trim12c, Tpp1, Ppfibp2, Zfp143, ENSMUSG00000073867, Btbd10, Psma1, ENSMUSG00000030664, 1110004F10Rik,
ENSMUSG00000087621, Plekha7, Pik3c2a, ENSMUSG00000108461, Smg1, 4930583K01Rik, Gm44652, Itpripl2, Coq7, Gm45112, Prkcb, Cacng3, Tnrc6a, Lcmt1, Aqp8, Nsmce1, Katnip, Gtf3c1, Sbk1, Nfatc2ip, Gm45141, Tufm, Cln3, Nupr1, Mapk3,
Ypel3, ENSMUSG00000055323, Tlcd3b, Taok2, Mvp, Maz, ENSMUSG00000000486, Zfp771, Zfp764l1, Phkg2, Gm28198, Gm21974, Vkorc1, ENSMUSG00000108479, Bckdk, Prss36, Mir3103, Bag3, Inpp5f, Gm43580, Wdr11, Tacc2, Plekha1, ENSMUSG00000086108, Acadsb,
Ikzf5, Gm10584, Chst15, Gm44892, Fam53b, Fgfr2, Ctbp2, Dhx32, Fank1, Mki67, Ebf3, 9430038I01Rik, Inpp5a, Msx3, Mtg1, B4galnt4, Phrf1, Taldo1, Ascl2, Phlda2, Nadsyn1, Dhcr7, Fgf15, Tpcn2, Insr,
Arhgef18, Pex11g, Trappc5, Gm45231, ENSMUSG00000074482, Ctxn1, Ccl25, Elavl1, Cers4, Zfp958, Abhd13, Lig4, Tnfsf13b, ENSMUSG00000109291, Cars2, Atp11a, Lamp1, Tdrp, ENSMUSG00000110530, Gm21769, Thsd1, Gm45452, Vdac3, Plat, Ank1,
Gpat4, ENSMUSG00000103925, Adam3, Adam9, Tm2d2, Plekha2, ENSMUSG00000110148, ENSMUSG00000110127, Gm45413, Gm45266, Got1l1, Eif4ebp1, Pofut3, Wrn, Purg, Tnks, Ppp1r3b, Gm45469, Mfhas1, Gm35021, Gm38414, Lonrf1, Pcm1, Frg1, Gm6329,
Cyp4v3, Cfap97, Stox2, Rwdd4a, Trappc11, Cdkn2aip, Gm31786, Wwc2, Spcs3, Wdr17, Fbxo8, Cep44, Sap30, Mfap3l, ENSMUSG00000109930, Hpf1, Palld, ENSMUSG00000087266, Csgalnact1, Zfp868, Zfp963, Gm20422, Lpar2, Pbx4, Ndufa13,
Tssk6, ENSMUSG00000087408, ENSMUSG00000110052, Uba52, Fkbp8, Rab3a, Il12rb1, Kcnn1, Rpl18a, Ocel1, Mvb12a, Tmem221, Colgalt1, Jak3, Zfp882, Zfp961, Hsh2d, Med26, Mcm5, Nr3c2, Tmem184c, Zfp827, Otud4, ENSMUSG00000094594, Rnf150,
Tbc1d9, ENSMUSG00000074228, Gipc1, Ddx39a, Mir1668, Mir8111, Podnl1, Brme1, Cc2d1a, Gm26887, Yju2b, Ier2, Nacc1, G430095P16Rik, Dand5, Rad23a, Calr, ENSMUSG00000087685, Syce2, Rtbdn, Get3, Trir, Tnpo2, Wdr83, Wdr83os,
Neto2, Mir8109, Itfg1, Phkb, Lonp2, Zfp423, Cnep1r1, Adcy7, Cyld, Chd9, Rbl2, Aktip, Crnde, Gnao1, Gm30606, Amfr, Nlrc5, ENSMUSG00000097194, Cpne2, Arl2bp, Pllp, Polr2c, Ccdc102a, Adgrg5, Kifc3,
Gins3, Cnot1, 4930513N10Rik, ENSMUSG00000110661, Gm32122, Gm45297, Cmtm3, Cmtm4, Rrad, Ces2g, Hsf4, Tmem208, Fbxl9, Slc9a5, Ripor1, Nutf2, Psmb10, Slc12a4, Zfp90, Tango6, Terf2, Mir7075, Zfhx3, Mir3108, Dhodh,
Zfp821, Marveld3, Mtss2, ENSMUSG00000090039, Fcsk, Exosc6, Znrf1, Gabarapl2, Kars1, Terf2ip, Cdyl2, Klhl36, Zdhhc7, A130014A01Rik, A330074K22Rik, Gse1, 1700016A09Rik, Mir7687, Cox4i1, Emc8, Gm27021, Irf8, Foxc2, Fbxo31, ENSMUSG00000097812,
ENSMUSG00000074052, Mvd, Piezo1, Trappc2l, Galns, A530010L16Rik, Gm45743, Cdh15, Rpl13, ENSMUSG00000064450, Cpne7, Spata2l, ENSMUSG00000097637, Mc1r, Tubb3, Def8, Abcb10, Pgbd5, Trim67, Egln1, Map10, Coa6, Tarbp1, Nrp1, Mir1903,
Gm45746, Zfp1006, Cwf19l2, Casp1, Mmp27, Birc3, Cfap300, Jrkl, Ccdc82, Maml2, Mtmr2, Sesn3, Endod1, Fut4, Mre11a, Ankrd49, Med17, Bkgd, Taf1d, Smco4, Zfp317, Zfp560, ENSMUSG00000110910, Zfp266, Zfp846,
Fbxl12os, Gm48069, Pin1, Olfm2, Ppan, Gm50491, Eif3g, Dnmt1, S1pr2, Icam1, Mir1900, Gm47079, Raver1, ENSMUSG00000086016, ENSMUSG00000111497, ENSMUSG00000097439, Atg4d, Cdkn2d, Slc44a2, Gm39302, Qtrt1, Gm16853, Dnm2, Carm1, Ldlr,
ENSMUSG00000097155, Spc24, Kank2, Rab3d, Ccdc159, Tmem205, Prkcsh, Odad3, ENSMUSG00000111856, Zbtb44, Gm38346, Ets1, St3gal4, 4930581F22Rik, Tirap, Cdon, Gm25630, Hyls1, Pate2, Ei24, Slc37a2, Gm48081, Nrgn, Siae, Spa17,
Gramd1b, Sorl1, Arhgef12, Tlcd5, Oaf, A030010E16Rik, Mcam, ENSMUSG00000097617, Cbl, Gm48604, H2ax, ENSMUSG00000105072, Gm48853, Hmbs, Hyou1, ENSMUSG00000111088, Gm26306, Cenatac, Gm47230, Phldb1, Cep164, Pcsk7, Rnf214, Pafah1b2, Nxpe4,
Usp28, Ankk1, Dixdc1, Ppp2r1b, Gm32742, Pou2af1, Arhgap20, Slc35f2, Skic8, Nrg4, Tmem266, Tspan3, Ulk3, Clk3, Sema7a, Stoml1, Cd276, Rec114, Myo9a, Senp8, 9230112J17Rik, Anp32a, Snapc5, Map2k1, Parp16,
Spg21, Gm17749, Snx22, Snx1, Ciao2a, Gm15563, Aph1b, Rora, Anxa2, Fam81a, Mindy2, Aqp9, Polr2m, Myzap, ENSMUSG00000097211, Gm27255, Nedd4, 4933433G15Rik, Lysmd2, Fbxo9, ENSMUSG00000065037, C920006O11Rik, Gsta4, Ddx43, ENSMUSG00000090724,
Cgas, Gm47430, Cdc50a, 4930429F24Rik, ENSMUSG00000102882, Hmgn3, Gm29054, Ibtk, ENSMUSG00000103715, A330041J22Rik, Cyb5r4, Nt5e, Snx14, 9430037G07Rik, Adamts7, Gm28703, Plscr2, Paqr9, Gk5, Gm37195, Rnf7, Rasa2, Zbtb38, Pik3cb, Cep70,
Gm38327, Dbr1, Nck1, Gm37962, Cep63, Anapc13, Topbp1, Nudt16, Wdr82, Twf2, Rpl29, Pcbp4, Gm28959, Cish, Naa80, Hyal3, Sema3b, Rhoa, Tcta, Gpx1, Gm37401, Usp19, Qrich1, Dalrd3, Mir425,
P4htm, Nckipsd, Uqcrc1, Elp6, Setd2, Nradd, Ccdc12, Ccrl2, Glb1, Tmppe, Gm7780, Cmtm6, Cmtm8, Gpd1l, Tgfbr2, Ctdspl, Gm2415, Gm16295, Plcd1, 4930516B21Rik, Scn5a, Eif1b, D830035M03Rik, ENSMUSG00000110730, Ctnnb1,
Sec22c, 1700048O20Rik, Gm49343, Prickle3, Gm14703, Praf2, Tfe3, Pqbp1, Timm17b, Hdac6, Suv39h1, Gm6787, Wdr13, Porcn, Mid1ip1, Bcor, Atp6ap2, Med14, Gm14634, AA414768, Gm14636, Chst7, Slc9a7, Usp11, Gm5124,
Akap17b, Rpl39, Gria3, Xiap, Ocrl, Sash3, Zfp280c, Slc25a14, Firre, Phf6, ENSMUSG00000087365, Xlr, 3830403N18Rik, Zfp449, Slc9a6, Rbmx, Snord61, Cd99l2, Hmgb3, Haus7, Arhgap4, Hcfc1, Gm14846, Plxna3, Lage3,
Ikbkg, G6pdx, Mpp1, F8, Fundc2, Dxz4, Prkx, Prrg1, Pcyt1b, Msn, Eda2r, Efnb1, Eda, Pdzd11, Kif4, Il2rg, ENSMUSG00000092463, Ogt, Ercc6l, Rps4x, Hdac8, Phka1, Cox7b, Taf9b, Fndc3c1,
Hmgn5, Sh3bgrl, Chm, Cldn34c1, Cstf2, Trmt2b, Cenpi, Timm8a1, Rpl36a, Bhlhb9, Tceal8, Radx, Rnf128, Rbm41, Prps1, Tex13b, Tmem164, Alas2, Mir3620, Gnl3l, Huwe1, Ribc1, Smc1a, Kdm5c, Mageh1,
9530051G07Rik, Sat1, Mbtps2, Bclaf3, Sh3kbp1, Reps2, Gm15203, Ap1s2, Gemin8, Rab9, Tceanc, Prps2, Hccs, Gm15246, Ddx3y
